Organism: Xenopus tropicalis
Source: Alliance of Genome Resources disease annotations
Evidence codes: IEA electronic annotation

Associated genes (1):
- plcb3 (phospholipase C beta 3): implicated via orthology, IEA based on PLCB3 (Hsa)

Disease: spondylometaphyseal dysplasia with corneal dystrophy
A spondylometaphyseal dysplasia characterized by spondylometaphyseal dysplasia and corneal dystrophy that has material basis in homozygous or compound heterozygous mutation in the PLCB3 gene on chromosome 11q13.1.
Identifier: DOID:0112303
Synonyms: PLCB3-RELATED CONDITION; SMDCD
Parent terms: is a autosomal recessive disease; is a spondylometaphyseal dysplasia; is a corneal dystrophy
